Organism: Drosophila melanogaster
Source: Alliance of Genome Resources disease annotations
Evidence codes: IEA electronic annotation

Associated genes (1):
- CG13367 (uncharacterized protein): implicated via orthology, IEA based on GATAD1 (Hsa)

Disease: dilated cardiomyopathy 2B
A dilated cardiomyopathy that has material basis in mutation in the GATAD1 gene on chromosome 7q21.
Identifier: DOID:0110441
Synonyms: CMD2B
Parent terms: is a autosomal recessive disease; is a dilated cardiomyopathy
